Organism: Homo sapiens
Source: ChEA3 tissue library, skin
Content: genes co-expressed with the factor in samples of this tissue

Co-expressed genes (300):
RP11-307A17.2, SAG, C5AR2, ZBTB8B, NIBAN3, OLA1P3, FRRS1L, KIR3DX1, GALR1, HCAR1, ACBD7, ZNF382, FCAR, CFAP92, CA5A, RP5-1000K24.2, RP11-169L17.3, MCF2L2, NPFFR1, F2RL3, KIF6, SPIB, IYD, SSTR2, MEFV,
ZNF556, A1BG, ZNF713, NUGGC, ZNF774, HAMP, AP4S1, PTCHD1, TOGARAM2, CDC20B, TCF23, PPP5D1P, PKD1L2, SCIMP, SLC14A2, C4BPB, YWHAQP5, NCMAP, ANKLE1, TSLIG3C, C2orf81, CFAP97D1, AC156455.2, RP11-586D19.1, ZNF169,
MRPS17P1, EFCAB12, ZNF383, TMC2, FAM227A, CTD-2554C21.2, ZNF793, PDE4C, IL12RB1, CTD-2521M24.4, DACT3, TMEM266, PLEKHD1, CRX, MORN3, CYP1A2, ADGRD2, CHRNA7, LY9, EYS, TMEM213, ZNF785, LRRC74B, CEACAM22P, PDE6A,
LINC02898, RP11-286N22.8, CTRC, SLC26A8, C2orf92, SLC28A2, CHST6, NLRP12, PDZD7, SLC11A1, ATP1A4, PDCD6IPP2, CCDC30, BCL2L15, RP11-153M7.3, SPATA6L, GRM6, WDR31, ABHD1, ZNF665, TPTE2P2, ZNF674, MOBP, SLC35E3, PTGES3L,
ST8SIA5, KLB, AC073065.3, CATSPERG, NPAP1, KCNA7, MGAT4C, LHFPL5, RP11-58E21.1, SERPINA10, ASB18, PSPN, ZNF19, AC110926.4, AP006285.1, AP006285.2, RP11-44F14.1, FBXO24, SULT2A1, TMEM78, SVOP, ACSM2B, CLNK, USHBP1, C12orf60,
PRR19, MYT1L, ZNF506, STRC, ACSM2A, AC016712.1, OR51E2, SCN3B, TRIM73, SIGLEC8, ZNF554, FAM47E, CTC-281F24.3, CCDC198, IZUMO1, EFCAB3, SFXN2, ANKRD62, FFAR4, C8orf34, FAM186A, CFAP74, STMND1, ZNF844, RPS6KA5,
KCTD19, SLC27A5, SYT5, CRYBB2P1, SLC36A2, MDS2, MYCBPAP, TERB1, RPS6KL1, KLRD1, PNLIPRP1, ZIM3, LILRA2, SLC52A1, GOLGA6L22, GLIPR1L2, FAM221A, SV2C, IZUMO2, SPMIP5, AARD, LAIR1, GPR82, CATSPERB, VSIG1,
KCNK3, ZNF766, LILRA6, RP11-153I24.5, CACNG8, ZNF891, CDKL5, RP11-111M22.2, BEND2, ADGRG2, SLC19A3, TMEM236, RP11-1016B18.1, SLC60A2, DGKB, CYP3A43, CPAMD8, DFFB, ADH4, RNF125, ANXA13, LGSN, CTB-134H23.3, OPRD1, NOX5,
TLR10, C12orf76, GTF2IRD2, RP11-15G8.1, GEMIN6, CATIP, CABP4, KCNB1, COL28A1, ONECUT3, RHEX, RHOH, TMEM130, BCL2L14, SPIRE2, MAPT, RP11-402K9.1, ZNF660, LAT2, WHAMMP2, SHISAL2A, SLC1A6, RASGRP3, RP11-455G16.1, ACOT11,
MPLKIP, NMNAT1, ZKSCAN3, SLC2A5, SLC13A5, HINFP, P2RX5-TAX1BP3, MRO, RP11-583F2.1, ABCC13, NWD1, RP11-77H9.1, TMEM105, KCNG4, PLA2G2C, AGBL4, ZNF843, KIAA2012, CHRNB4, KCNE1, PCDHA4, BTNL9, BCAS4, TLCD3B, RP11-124D2.7,
POLN, RPS6P20, L2HGDH, CD300LG, MTCO1P25, RP11-809N15.3, TMEM116, ZNF8, KLHL33, SRARP, CAPS, MSANTD1, UNC13C, CDH7, OPRM1, RP11-566K19.12, NKAP, AP3B2, ZNF396, HTRA4, LRRC57, PGM5P2, ST18, ATP6V0D2, CCDC27,
GABRG3, SPN, TTC16, LRRD1, MAS1, CIBAR1P2, ZC3H12D, ZNF385C, ZNF765, DHODH, LINC03042, ZNF716, RP11-270M14.1, LILRB1, AC008132.13, CNKSR3, VENTXP4, ADAM29, PRR27, RP1L1, DRC8, SMIM31, ZNF835, LINC02210, FBXL18

Transcription factor: CTCFL (CCCTC-binding factor like)
